Kinase: MOK (MOK protein kinase)
Species: Homo sapiens
Database: KEA3, ARCHS4.coexp library
Content: genes co-expressed with the kinase across public RNA-seq samples

Co-expressed genes (300):
ABCA9, ABCB9, ACBD7, ACOT11, ADAMTSL3, ADGB, ADGRD2, AGBL2, AGO3, AK7, AK9, AKR1B15, AMD1P4, ANKUB1, AP4S1, AP5S1, ARMC3, AS3MT, ASB3, ASPA, ASTN2, ATP1A4, BCAS4, C2CD3, CA5A,
CAPS, CAPS2, CAPSL, CARD14, CATIP, CATSPERG, CC2D2A, CCDC122, CCDC125, CCDC146, CCDC17, CCDC170, CCDC190, CCDC24, CCDC30, CCDC40, CCDC57, CCDC81, CCNB3P1, CDHR3, CDHR4, CDKL5, CEP126, CEP89, CFAP100,
CFAP126, CFAP157, CFAP206, CFAP221, CFAP263, CFAP43, CFAP44, CFAP45, CFAP46, CFAP52, CFAP54, CFAP65, CFAP69, CFAP70, CFAP74, CFAP91, CFAP92, CHST6, CHST9, CIBAR2, CIMAP3, CLN5, CLXN, CNKSR3, CRPPA,
CSPG4P12, CYB5R5, CYP27C1, CYP46A1, CYP4B1, DCDC1, DCDC2B, DISP2, DLEC1, DNAAF1, DNAH10, DNAH12, DNAH2, DNAH3, DNAH6, DNAH7, DNAH9, DNAI1, DNAI2, DNAI4, DNAL1, DNALI1, DRC1, DRC3, DRC8,
DUOX1, DZANK1, ECT2L, EFCAB12, EFCAB6, EFHC1, EPB41L4A, EPPIN, EYS, FAM216B, FAM221A, FAM227A, FAM228B, FAM47E, FBXO15, FBXO48, FER1L5, FHAD1, FOXJ1, FOXL2NB, FRK, FSIP2, GABPB2, GADL1, GALR1,
GAS2L2, GIPR, GLIPR1L2, GSTO2, GTF2IRD2, GYG2P1, HCAR1, HERC2P5, HERC2P8, HNRNPA1P54, HTN1, HTN3, HTRA4, HYDIN, HYKK, IFT172, IFT22, IFT38, IGFL4, INO80C, INTU, IZUMO1, IZUMO2, KCNB1, KCNE4,
KCNG4, KCNJ14, KCNV1, KCTD19, KIAA2012, KIF6, KIR3DX1, LASP1NB, LDLRAD1, LETM2, LHFPL5, LINC02210, LRRC23, LRRC46, LRRC49, LRRC57, LRRC71, LRRC74B, LRTOMT, MAP3K19, MCF2L2, MGAT4C, MIPOL1, MOGAT3, MORN3,
MPV17L, MRPS17P1, MYCBPAP, MYLK3, NEK10, NEK5, NMNAT1, NPFFR1, NPHP1, NUGGC, NWD1, NXNL2, ODAD1, ODF2L, OLA1P3, OPA3, OPHN1, OPRD1, OR7D2, PARP15, PCDHA4, PCDHGA6, PCDHGA8, PDE4C, PDZD7,
PKD1L2, PLA2G4C, PLEKHS1, PLPP2, PPIL6, PPP5D1P, PROSER3, PRR29, RAB36, RABL2B, RGPD5, RHBG, RILPL1, RNFT2, RP1L1, RPAP2, RPS6KA5, RSPH1, RSPH10B, RSPH10B2, RSPH3, RSPH4A, SANBR, SAXO2, SH2D3A,
SHISA9, SLC14A2, SLC1A6, SLC35E3, SNTN, SPAG17, SPAG6, SPAG8, SPATA17, SPATA6L, SPEF2, SPIRE2, STK33, STMND1, STPG1, TCF23, TCTN1, TCTN2, TEKT1, TEX9, TIGD1, TIPE1, TLCD2, TMEM192, TMEM212,
TMEM213, TMEM231, TMEM266, TMEM67, TOGARAM2, TPPP3, TRIM73, TRMT9B, TSLIG3C, TSPAN10, TSPAN19, TTC7B, TTLL9, UBXN10, USHBP1, VN1R67P, VWA3A, VWA3B, WDPCP, WDR38, WFDC1, WTIP, XKR9, XPNPEP3, ZBBX,
ZBTB8A, ZBTB8B, ZMYND10, ZNF19, ZNF26, ZNF273, ZNF382, ZNF383, ZNF440, ZNF471, ZNF554, ZNF556, ZNF665, ZNF670-ZNF695, ZNF674, ZNF70, ZNF713, ZNF716, ZNF774, ZNF785, ZNF793, ZNF8, ZNF835, ZNF843, ZNF891
